Phenotype: absent nodose ganglion
Species: Mus musculus
Database: Mouse Genome Informatics, Mammalian Phenotype annotations of single-gene genotypes
Description: absence of the large group of sensory neuron cell bodies, anterior to the jugular vein, associated with the vagus nerve (tenth cranial nerve)
Identifier: MP:0001089
Synonyms: absent inferior vagus ganglion; absent inferior vagus ganglion of the vagus (X) nerve; absent nodose ganglia
Parent terms: is a abnormal nodose ganglion morphology

Genes whose perturbation gives this phenotype (1):
- Chrd (chordin): Chrd<tm1Emdr>/Chrd<tm1Emdr> PMID:12810603
